microRNA set: IRES-dependent viral translational initiation (GO:0075522)
Species: Homo sapiens
Database: miEAA, GO Annotations indirect mature

microRNAs (335):
hsa-miR-365a-5p, hsa-miR-4438, hsa-miR-607, hsa-miR-550b-2-5p, hsa-miR-4787-3p, hsa-miR-20b-5p, hsa-miR-548d-5p, hsa-miR-4469, hsa-miR-548as-5p, hsa-miR-2054, hsa-miR-4487, hsa-miR-6777-3p, hsa-miR-940, hsa-miR-30a-5p, hsa-miR-5582-5p, hsa-miR-4786-3p, hsa-miR-548ar-5p, hsa-miR-4707-3p, hsa-miR-615-3p, hsa-miR-342-5p, hsa-miR-671-5p, hsa-miR-410-3p, hsa-miR-4798-3p, hsa-miR-4722-3p, hsa-miR-6744-5p,
hsa-miR-7856-5p, hsa-miR-766-3p, hsa-miR-6878-3p, hsa-miR-1304-3p, hsa-miR-506-3p, hsa-miR-5580-3p, hsa-miR-6830-5p, hsa-miR-1205, hsa-miR-133b, hsa-miR-4448, hsa-miR-3910, hsa-miR-4504, hsa-miR-1226-3p, hsa-miR-5189-5p, hsa-miR-548ao-5p, hsa-miR-326, hsa-miR-1285-3p, hsa-miR-6720-5p, hsa-miR-150-5p, hsa-miR-1255b-5p, hsa-miR-221-3p, hsa-miR-106a-5p, hsa-miR-3691-5p, hsa-miR-6734-3p, hsa-miR-661,
hsa-miR-6808-5p, hsa-miR-559, hsa-miR-432-5p, hsa-miR-100-5p, hsa-miR-3972, hsa-miR-526b-5p, hsa-miR-488-5p, hsa-miR-519c-3p, hsa-miR-4287, hsa-miR-498-5p, hsa-miR-548aq-5p, hsa-miR-6854-5p, hsa-miR-588, hsa-miR-20a-5p, hsa-miR-6869-3p, hsa-miR-548w, hsa-miR-148a-3p, hsa-miR-4696, hsa-miR-877-3p, hsa-miR-125b-5p, hsa-miR-6894-5p, hsa-miR-548ax, hsa-miR-548ab, hsa-miR-10b-5p, hsa-miR-6769b-3p,
hsa-miR-4477b, hsa-miR-3127-3p, hsa-miR-1252-3p, hsa-miR-4709-3p, hsa-miR-204-5p, hsa-miR-4453, hsa-miR-558, hsa-miR-4435, hsa-miR-3714, hsa-miR-211-5p, hsa-miR-6134, hsa-miR-329-5p, hsa-miR-8485, hsa-miR-5007-3p, hsa-miR-362-3p, hsa-miR-548n, hsa-miR-3928-5p, hsa-miR-4762-5p, hsa-miR-329-3p, hsa-miR-3680-5p, hsa-miR-1202, hsa-miR-548ah-5p, hsa-miR-550a-5p, hsa-miR-519a-3p, hsa-miR-3934-3p,
hsa-miR-3613-3p, hsa-miR-548a-5p, hsa-miR-802, hsa-miR-412-3p, hsa-miR-6813-3p, hsa-miR-548ae-5p, hsa-miR-4772-3p, hsa-miR-1277-5p, hsa-miR-4538, hsa-miR-519d-3p, hsa-miR-1266-5p, hsa-miR-548b-5p, hsa-miR-365b-5p, hsa-miR-4740-3p, hsa-miR-1307-3p, hsa-miR-340-5p, hsa-miR-612, hsa-miR-548ak, hsa-miR-508-5p, hsa-miR-3648, hsa-miR-548ap-5p, hsa-let-7b-5p, hsa-miR-6890-3p, hsa-miR-6501-3p, hsa-miR-4685-3p,
hsa-miR-298, hsa-miR-4436b-5p, hsa-miR-6826-5p, hsa-miR-6124, hsa-miR-125a-5p, hsa-miR-873-5p, hsa-miR-624-3p, hsa-miR-6768-3p, hsa-miR-4723-3p, hsa-miR-194-5p, hsa-miR-186-5p, hsa-miR-6845-3p, hsa-miR-548s, hsa-miR-3180-5p, hsa-miR-30c-5p, hsa-miR-1915-3p, hsa-miR-657, hsa-miR-106b-3p, hsa-miR-1908-3p, hsa-miR-6798-5p, hsa-miR-1271-3p, hsa-miR-218-5p, hsa-let-7e-5p, hsa-miR-6762-3p, hsa-miR-670-5p,
hsa-miR-3160-3p, hsa-miR-939-3p, hsa-miR-548c-5p, hsa-miR-493-3p, hsa-miR-651-3p, hsa-miR-34a-5p, hsa-miR-548am-5p, hsa-miR-378a-5p, hsa-miR-320a-3p, hsa-miR-6860, hsa-miR-6778-3p, hsa-miR-3679-5p, hsa-miR-520a-5p, hsa-miR-3681-5p, hsa-miR-7159-5p, hsa-miR-1255a, hsa-miR-3935, hsa-miR-4757-5p, hsa-miR-7113-3p, hsa-miR-4480, hsa-miR-6744-3p, hsa-miR-548o-5p, hsa-miR-4635, hsa-miR-155-5p, hsa-miR-1-3p,
hsa-miR-548j-5p, hsa-miR-7703, hsa-miR-1199-3p, hsa-miR-7162-3p, hsa-miR-4789-3p, hsa-miR-7158-5p, hsa-miR-4701-5p, hsa-miR-4451, hsa-miR-3927-3p, hsa-miR-6893-5p, hsa-miR-3116, hsa-miR-595, hsa-miR-548h-5p, hsa-miR-127-5p, hsa-miR-6876-5p, hsa-miR-543, hsa-miR-888-5p, hsa-miR-4738-3p, hsa-miR-92b-3p, hsa-miR-603, hsa-miR-578, hsa-miR-3667-5p, hsa-miR-5006-5p, hsa-miR-4639-3p, hsa-miR-93-5p,
hsa-miR-6797-3p, hsa-miR-1292-3p, hsa-miR-1224-3p, hsa-miR-484, hsa-miR-647, hsa-miR-4638-5p, hsa-miR-423-3p, hsa-miR-6807-5p, hsa-miR-17-5p, hsa-miR-548bb-5p, hsa-miR-4467, hsa-miR-1281, hsa-miR-627-3p, hsa-miR-23a-3p, hsa-miR-548az-5p, hsa-miR-6867-3p, hsa-miR-409-3p, hsa-miR-195-5p, hsa-miR-190a-3p, hsa-miR-3143, hsa-miR-6512-3p, hsa-let-7c-5p, hsa-miR-1233-5p, hsa-miR-4722-5p, hsa-miR-4725-5p,
hsa-miR-6828-5p, hsa-miR-6747-3p, hsa-miR-525-5p, hsa-miR-335-3p, hsa-miR-6840-3p, hsa-miR-6884-5p, hsa-miR-7978, hsa-miR-1185-5p, hsa-miR-548au-5p, hsa-miR-151a-3p, hsa-miR-6831-5p, hsa-miR-376a-5p, hsa-miR-3691-3p, hsa-miR-3163, hsa-miR-4454, hsa-miR-6889-3p, hsa-miR-6821-3p, hsa-miR-652-3p, hsa-miR-6849-5p, hsa-miR-4726-3p, hsa-miR-6727-3p, hsa-miR-605-3p, hsa-miR-6778-5p, hsa-miR-4518, hsa-miR-3682-3p,
hsa-miR-6832-3p, hsa-miR-8052, hsa-miR-3065-5p, hsa-miR-7854-3p, hsa-miR-3199, hsa-miR-891b, hsa-miR-488-3p, hsa-miR-95-5p, hsa-miR-6849-3p, hsa-miR-6776-3p, hsa-miR-92a-3p, hsa-miR-548y, hsa-miR-4319, hsa-miR-4796-3p, hsa-miR-3187-5p, hsa-miR-1286, hsa-miR-190a-5p, hsa-miR-6806-3p, hsa-miR-3161, hsa-miR-17-3p, hsa-miR-15a-5p, hsa-miR-149-5p, hsa-miR-455-3p, hsa-miR-6076, hsa-miR-190b-5p,
hsa-miR-3609, hsa-miR-6843-3p, hsa-miR-5590-3p, hsa-miR-550a-3-5p, hsa-miR-18a-3p, hsa-miR-548t-5p, hsa-miR-519b-3p, hsa-miR-378a-3p, hsa-miR-6848-3p, hsa-miR-324-3p, hsa-miR-425-5p, hsa-miR-124-3p, hsa-miR-142-5p, hsa-miR-222-3p, hsa-miR-4732-3p, hsa-miR-7705, hsa-miR-548i, hsa-miR-28-3p, hsa-miR-6741-3p, hsa-miR-665, hsa-miR-3941, hsa-miR-6764-5p, hsa-miR-423-5p, hsa-miR-599, hsa-miR-659-5p,
hsa-miR-23b-3p, hsa-miR-451b, hsa-miR-6756-3p, hsa-miR-4440, hsa-miR-548ad-5p, hsa-miR-7108-3p, hsa-miR-10a-5p, hsa-miR-106b-5p, hsa-miR-4529-5p, hsa-miR-485-5p, hsa-miR-3646, hsa-miR-6125, hsa-miR-16-5p, hsa-miR-1976, hsa-miR-4476, hsa-miR-604, hsa-miR-526b-3p, hsa-miR-542-3p, hsa-miR-4457, hsa-miR-7151-3p, hsa-miR-7110-3p, hsa-miR-548ay-5p, hsa-miR-374a-5p, hsa-miR-1229-3p, hsa-miR-6079,
hsa-miR-6790-3p, hsa-miR-15b-5p, hsa-miR-4485-5p, hsa-miR-5011-5p, hsa-miR-4252, hsa-miR-4736, hsa-miR-186-3p, hsa-miR-3183, hsa-miR-212-5p, hsa-miR-3187-3p
